Organism: Homo sapiens
Source: DSigDB
Evidence: text mining of abstracts

Genes named with it (4):
- ATP8A2 (ATPase phospholipid transporting 8A2): PMID 20429298, 21147754, 24381066, 23295927, 21044702, 23935941
- CYCS (cytochrome c, somatic): PMID 20136651, 20015552, 24055771, 22460784, 23881281, 24658017
- PINK1 (PTEN induced kinase 1): PMID 21860779, 21147754, 23745250, 20871098, 24660806
- CBLL2 (Cbl proto-oncogene like 2): PMID 24150213, 22082830, 23935941, 23427266, 23680845

Compound: cccp
